# Mad-Max complex

Organism: Bos taurus
Source: Gene Ontology annotations
Aspect: cellular component
Evidence codes: IEA electronic annotation

A transcriptional repressor complex that consists of a heterodimer of the bHLH-ZIP proteins Mad and Max.

Genes annotated directly (1):
- MNT (MAX network transcriptional repressor): part of, IEA

Identifier: GO:0070443
Parent terms: is a RNA polymerase II transcription repressor complex
